GO term: cytoplasmic side of trans-Golgi network transport vesicle membrane
Species: Gallus gallus
Database: Gene Ontology annotations
Description: The leaflet of the trans-Golgi network transport vesicle membrane that faces the cytoplasm, including any protein embedded in, attached to, or peripherally associated with it.
Identifier: GO:0098541
Synonyms: external side of trans-Golgi network transport vesicle membrane
Parent terms: is a cytoplasmic side of transport vesicle membrane; part of trans-Golgi network transport vesicle membrane
Aspect: cellular component
Evidence codes: IEA electronic annotation

Genes annotated directly (1):
- AP4B1 (adaptor related protein complex 4 beta 1 subunit): located in, IEA
